Organism: Mus musculus
Source: CellMarker 2.0
Tissue: Lung
Condition: Lung Cancer

Marker genes (4):
- Thy1 (thymus cell antigen 1, theta): reported as CD90; experiment (PMID 35145525)
- γδTCR: experiment (PMID 35145525)
- Cd3e (CD3 antigen, epsilon polypeptide): reported as CD3; experiment (PMID 35145525)
- Ptprc (protein tyrosine phosphatase receptor type C): experiment (PMID 35145525)

Cell type: Gamma delta(γδ) T cell, Lung, Lung Cancer
Cell Ontology: CL:0000798
Papers: Picturing of the Lung Tumor Cellular Composition by Multispectral Flow Cytometry. Frontiers in immunology 2022 (PMID 35145525)
